Organism: Homo sapiens
Source: Enrichr library PFOCR Pathways 2023
Set type: genes read from a pathway figure of a published paper
Resource: https://pfocr.wikipathways.org/

Genes (14):
- APC (APC regulator of Wnt signaling pathway)
- AURKA (aurora kinase A)
- BCL9 (BCL9 transcription coactivator)
- CCND1 (cyclin D1)
- CYLD (CYLD lysine 63 deubiquitinase)
- DKK1 (dickkopf Wnt signaling pathway inhibitor 1)
- LGR4 (leucine rich repeat containing G protein-coupled receptor 4)
- LRP5 (LDL receptor related protein 5)
- LRP6 (LDL receptor related protein 6)
- MYC (MYC proto-oncogene, bHLH transcription factor)
- RNF43 (ring finger protein 43)
- SOST (sclerostin)
- TBP (TATA-box binding protein)
- ZNRF3 (zinc and ring finger 3)

Set: PMC6756057 F2
Study: PMC6756057
